Organism: Homo sapiens
Source: Enrichr library Rare Diseases AutoRIF ARCHS4 Predictions
Set type: genes associated with a disease
Resource: https://amp.pharm.mssm.edu/geneshot/

Genes (200):
ALOX5, SBNO2, FCGR2B, PRKCD, TLR2, NFKBIE, AMPD3, RELB, IL10RA, RIN3, CEBPB, ADAM8, OAS2, GPR132, LAPTM5, APOL6, C3AR1, TRIM25, APBB1IP, ZC3H12A, ADA2, CORO1A, PLEKHO1, HLA-DRB1, SLC15A3,
NCF1, ICAM1, TYMP, LRRC25, LSP1, CD53, GMIP, MX2, IL17RA, SECTM1, CD40, SUSD6, CD68, WIPF1, FCGRT, STXBP2, VASP, PILRA, ARHGAP30, LILRB1, PTPN6, STAT6, OAS1, HK3, HLA-B,
AOAH, PPM1M, PIM3, SPI1, NCKAP1L, IRF7, AP5B1, MSC, MMP19, CTSH, IFI35, HLA-A, SOCS3, PIK3AP1, TBXAS1, HCLS1, CCR5, PLAUR, DHX58, GPR84, C5AR1, MYO1F, TOM1, ACSL1, OGFR,
CSF2RB, CASP5, IFNGR2, CTSS, LILRB3, GPSM3, ARHGAP4, EFHD2, TGFB1, TYROBP, EHD1, ARRB2, C1QC, PARP10, IRF9, SQOR, TLR8, IL4R, FERMT3, GBP2, SMAP2, MAN2B1, CYTH1, ITGAM, IL6R,
HELZ2, CYBA, TCIRG1, IFI30, SOCS1, EMILIN2, NINJ1, NLRC5, CYTH4, SIRPA, LCP2, LILRA5, ELF4, CCRL2, ITGAX, ADGRE2, ARHGAP27, TRAF1, PPP1R18, ELL, PARP14, PARP12, DOCK2, WAS, FGR,
VAV1, LGALS9, MYO1G, APOBR, NFKB2, CD4, SIGLEC1, LCP1, ARAP1, ISG20, LAP3, NOD2, MGAT1, NCF4, NCF1B, NCF1C, GRAMD1A, RPS6KA1, TNFRSF14, OSCAR, RNF19B, UNC93B1, PIK3R5, SIGLEC9, CCR1,
GRN, ADORA2A, LILRA6, IRF1, HCK, ARHGAP45, NPL, TNFAIP2, AQP9, NCF2, SLAMF1, CD274, ADGRE5, HLA-DMB, HLA-DPB1, LYN, TICAM1, SLC43A2, PTAFR, FMNL1, IRF5, LITAF, TNFAIP8, MYO9B, TFEB,
TMEM127, RHOG, TAP1, RASSF5, TNFRSF1B, CD48, PLCB2, LILRB2, MOB3C, STX11, NFKB1, BCL3, PLEKHO2, STAT5A, CTSZ, THEMIS2, MYD88, NADK, TNIP1, SLAMF7, FCER1G, CASP4, HLA-E, LILRB4, PFKFB3

Gene list: Rheumatoid vasculitis
